# Brain-Derived Neurotrophic Factor (BDNF) signaling pathway

Organism: Homo sapiens
Source: miEAA, miRPathDB WikiPathways mature

microRNAs (98):
hsa-miR-200c-3p, hsa-miR-193a-5p, hsa-miR-5581-3p, hsa-miR-200a-3p, hsa-miR-203b-5p, hsa-miR-34c-3p, hsa-miR-105-5p, hsa-miR-4527, hsa-miR-99b-5p, hsa-miR-204-5p, hsa-miR-126-3p, hsa-miR-181b-5p, hsa-miR-494-3p, hsa-miR-224-5p, hsa-miR-1183, hsa-miR-195-5p, hsa-miR-668-3p, hsa-miR-7706, hsa-miR-425-3p, hsa-miR-9-3p, hsa-miR-29a-3p, hsa-miR-15a-5p, hsa-miR-1-5p, hsa-miR-4638-3p, hsa-miR-138-5p,
hsa-miR-140-5p, hsa-miR-214-3p, hsa-miR-6831-3p, hsa-miR-4315, hsa-miR-145-5p, hsa-miR-101-3p, hsa-miR-4720-3p, hsa-miR-7-5p, hsa-miR-218-5p, hsa-miR-1268a, hsa-miR-6834-5p, hsa-miR-155-5p, hsa-miR-2054, hsa-miR-133b, hsa-miR-6741-5p, hsa-miR-3191-5p, hsa-miR-125a-5p, hsa-miR-448, hsa-miR-4275, hsa-miR-5692b, hsa-miR-6854-3p, hsa-miR-22-3p, hsa-miR-4703-3p, hsa-miR-378a-3p, hsa-miR-124-3p,
hsa-miR-21-5p, hsa-miR-452-5p, hsa-miR-29b-3p, hsa-miR-585-3p, hsa-miR-23b-3p, hsa-miR-4804-3p, hsa-miR-885-5p, hsa-miR-3688-5p, hsa-miR-1268b, hsa-miR-429, hsa-miR-6503-5p, hsa-miR-135a-5p, hsa-miR-196a-5p, hsa-miR-223-3p, hsa-miR-4796-5p, hsa-miR-7114-3p, hsa-miR-5692c, hsa-miR-3162-3p, hsa-miR-6718-5p, hsa-miR-139-5p, hsa-miR-487a-3p, hsa-miR-1180-5p, hsa-miR-135b-5p, hsa-miR-744-5p, hsa-miR-34a-5p,
hsa-miR-128-3p, hsa-miR-221-3p, hsa-miR-148a-3p, hsa-miR-199a-5p, hsa-miR-6731-3p, hsa-miR-146a-5p, hsa-miR-23a-3p, hsa-miR-451a, hsa-miR-203a-3p, hsa-miR-4799-5p, hsa-miR-376c-3p, hsa-miR-182-5p, hsa-miR-125b-5p, hsa-miR-181a-5p, hsa-miR-19a-3p, hsa-miR-497-5p, hsa-miR-548e-5p, hsa-miR-6846-3p, hsa-miR-141-3p, hsa-miR-499a-5p, hsa-miR-196b-5p, hsa-miR-200b-3p, hsa-miR-106a-5p
